# Nelfinavir

Organism: Homo sapiens
Source: Enrichr library IDG Drug Targets 2022
Set type: protein targets of a drug or compound
Resource: https://drugcentral.org/

Genes (21):
ABCB1 ADORA3 ADRB3 ALOX15 AR CHRM5 CYP3A4 DRD1 EGFR FYN LCK MAPK14 MAPK3 OPRD1 OPRK1 OPRM1 PGR SLC6A2 SLC6A3 TACR2 TBXAS1
